Organism: Homo sapiens
Source: Enrichr library Rummagene transcription factors
Set type: gene sets mined from supplementary tables of open-access papers
Resource: https://rummagene.com/

Genes (74):
- MXD3 (MAX dimerization protein 3)
- C4A (complement C4A (Chido/Rodgers blood group))
- CDKN3 (cyclin dependent kinase inhibitor 3)
- ABCA3 (ATP binding cassette subfamily A member 3)
- ATP2A1 (ATPase sarcoplasmic/endoplasmic reticulum Ca2+ transporting 1)
- HBA2 (hemoglobin subunit alpha 2)
- AKAP13 (A-kinase anchoring protein 13)
- CDC42EP5 (CDC42 effector protein 5)
- KCNE2 (potassium voltage-gated channel subfamily E regulatory subunit 2)
- GJA1 (gap junction protein alpha 1)
- HBA1 (hemoglobin subunit alpha 1)
- SMAD9 (SMAD family member 9)
- ST3GAL1 (ST3 beta-galactoside alpha-2,3-sialyltransferase 1)
- GCK (glucokinase)
- MAP1LC3A (microtubule associated protein 1 light chain 3 alpha)
- MUC5AC (mucin 5AC, oligomeric mucus/gel-forming)
- CXCL13 (C-X-C motif chemokine ligand 13)
- FN1 (fibronectin 1)
- RNF224 (ring finger protein 224)
- PPM1H (protein phosphatase, Mg2+/Mn2+ dependent 1H)
- TROAP (trophinin associated protein)
- C4B_2 (complement component 4B (Chido/Rodgers blood group), copy 2)
- RANBP3L (RAN binding protein 3 like)
- LRRK1 (leucine rich repeat kinase 1)
- NPR1 (natriuretic peptide receptor 1)
- NPBWR1 (neuropeptides B and W receptor 1)
- ITGB4 (integrin subunit beta 4)
- GPRC5B (G protein-coupled receptor class C group 5 member B)
- TMEM238 (transmembrane protein 238)
- BEST2 (bestrophin 2)
- BDKRB2 (bradykinin receptor B2)
- HAUS4 (HAUS augmin like complex subunit 4)
- METTL3 (methyltransferase 3, N6-adenosine-methyltransferase complex catalytic subunit)
- ELAVL3 (ELAV like RNA binding protein 3)
- RRBP1 (ribosome binding protein 1)
- CLIC3 (CLIC family member 3)
- CMTM3 (CKLF like MARVEL transmembrane domain containing 3)
- VGF (VGF nerve growth factor inducible)
- MMP13 (matrix metallopeptidase 13)
- HHLA1 (HHLA1 neighbor of OC90)
- AIG1 (androgen induced 1)
- VSTM2L (V-set and transmembrane domain containing 2 like)
- TFPI (tissue factor pathway inhibitor)
- SMIM36 (small integral membrane protein 36)
- ALPP (alkaline phosphatase, placental)
- BGN (biglycan)
- CYSRT1 (cysteine rich tail 1)
- CD52 (CD52 molecule)
- SLC38A4 (solute carrier family 38 member 4)
- KRT15 (keratin 15)
- SYNGR4 (synaptogyrin 4)
- RGS4 (regulator of G protein signaling 4)
- C4B (complement C4B (Chido/Rodgers blood group))
- DEPP1 (DEPP autophagy regulator 1)
- GJB3 (gap junction protein beta 3)
- N4BP2L1 (NEDD4 binding protein 2 like 1)
- SSH2 (slingshot protein phosphatase 2)
- CRIP1 (cysteine rich protein 1)
- PLEKHA7 (pleckstrin homology domain containing A7)
- DUSP2 (dual specificity phosphatase 2)
- RPE65 (retinoid isomerohydrolase RPE65)
- PRKCB (protein kinase C beta)
- SCNN1B (sodium channel epithelial 1 subunit beta)
- SERPINE2 (serpin family E member 2)
- COL28A1 (collagen type XXVIII alpha 1 chain)
- GABRP (gamma-aminobutyric acid type A receptor subunit pi)
- ALPI (alkaline phosphatase, intestinal)
- NPY1R (neuropeptide Y receptor Y1)
- LUM (lumican)
- ALPG (alkaline phosphatase, germ cell)
- CLXN (calaxin)
- FAM20C (FAM20C golgi associated secretory pathway kinase)
- PLCXD3 (phosphatidylinositol specific phospholipase C X domain containing 3)
- ANXA3 (annexin A3)

Gene list: PMC10020087-41388 2023 2602 MOESM3 ESM.xlsx-MCF10A KD-GeneName AR
Study: PMC10020087
